MP_DECREASED_BRAIN_SIZE
Mus musculus, MSigDB 2026.2.Mm, Mammalian Phenotype Ontology

smaller appearance of the brain

Exact source: MP:0000774

Members (300):
2310061I04Rik, Aatk, Adcy3, Ahi1, Aifm1, Akap13, Akt3, Aldh4a1, Ankfy1, App, Arfgef1, Arhgap33, Arhgef2, Arid1a, Arnt, Arx, Asns, Aspm, Ass1, Atf2, Atp6v0a1, Atr, Atxn1, Atxn7, Axin1,
B4galt2, Bckdk, Bdnf, Bhlhe22, Bloc1s2, Bola2, Cacna2d2, Camsap1, Camsap2, Camsap3, Cav1, Ccdc124, Ccdc88a, Ccdc92, Ccnf, Cd36, Cdk13, Cdk5rap2, Cep135, Cep55, Cep63, Cers1, Chd7, Chmp1a, Chsy1,
Cit, Ckb, Clcn3, Clp1, Cnbp, Copb2, Cpap, Cplane1, Cpt1c, Cripto, Csmd3, Csnk2a1, Ctnnb1, Ctsf, Cul3, Cycs, Cyp27a1, Dagla, Dedd, Dhcr7, Disc1, Dkk1, Dnajc30, Dnmt3a, Drd1,
Dst, Dusp8, Dync1h1, Dync2i1, Dync2i2, Dync2li1, Dyrk1a, Eef1d, Egfr, Eif4e2, Eif4h, Emx1, En1, Erf, Esr2, Fbxo41, Fbxo45, Fgfr2, Fmo5, Foxg1, Foxp2, Frs2, Gcm2, Ghr, Gkn2,
Gnb1, Gnpat, Gnptab, Gpc1, Gpt2, Grhl2, Grik5, Grn, Hap1, Hdac2, Hectd3, Hesx1, Hfe, Hgs, Hhex, Hsd17b2, Hsd17b7, Hspa5, Htra2, Htt, Id3, Id4, Igf2bp1, Itpr1, Itsn1,
Kat6b, Katnb1, Kidins220, Kif14, Kif1b, Kif20b, Kif4, Kif5c, Kif6, Kifbp, Lama2, Lamc1, Lhcgr, Lhx2, Lias, Lmnb1, Lmnb2, Lmx1a, Lrp6, Lrrc4b, Magoh, Mapk6, Mapk8ip3, Marcks, Marcksl1,
Matcap1, Mbd1, Mboat7, Mcoln1, Mcph1, Mecp2, Minpp1, Mir124a-1, Mir124a-1hg, Mir199a-2, Mplkip, Msi2, Mtor, Mvp, Myt1l, Nav1, Ncald, Ncam1, Ncaph2, Nde1, Negr1, Nipbl, Nlgn3, Nlgn4l, Npc1,
Nr2e1, Nrdc, Ogt, Otc, Otp, Otx1, Otx2, Pah, Pak1ip1, Patz1, Pbx1, Pcm1, Pcnt, Pdcd6ip, Pdpk1, Pdzd8, Peli1, Pex2, Pfdn5, Pgap1, Phgdh, Pign, Pikfyve, Plaa, Plppr4,
Pnkp, Pogz, Pole4, Ppard, Ppil1, Ppp1r9b, Ppp4c, Ppt1, Ppt2, Pqbp1, Prkab1, Pthlh, Ptpn6, Ptpn9, Ptprs, Rabl2, Ranbp1, Rax, Rb1, Rbfox3, Rere, Rnf10, Rnf112, Rspo1, Rtn4rl2,
Sbf1, Scn1a, Selenot, Sema3a, Serping1, Setd2, Sf3b4, Sfrp1, Shh, Sirt1, Six3, Slc1a4, Slc2a1, Slc9a6, Smg9, Smpd1, Snph, Sox11, Sox4, Sp9, Spg11, Sptb, Ssbp2, Ssbp3, Steep1,
Sun1, Svbp, Syn2, Syngap1, Taar3, Tbr1, Tcf20, Tcf4, Tcf7l1, Tert, Tg, Thap1, Thoc2, Tkt, Tlcd3b, Tle3, Tmem67, Tnfrsf11b, Tomm7, Top2b, Trappc9, Trim67, Trim71, Trmt10a, Trp53,
Ttc21b, Tubb2b, Tubg1, Tulp3, Ube3a, Ube3b, Ubqln4, Usp14, Vax1, Vcl, Vcp, Wasf1, Wbp11, Wdr62, Wls, Xpnpep1, Zbtb16, Zdhhc13, Zdhhc17, Zfp24, Zfp423, Zfp462, Zfp521, Zfyve26, Zic2
